Organism: Mus musculus
Source: Enrichr library miRTarBase 2017
Set type: experimentally supported targets of a microRNA
Resource: http://mirtarbase.mbc.nctu.edu.tw/

Genes (31):
- Mcidas (multiciliate differentiation and DNA synthesis associated cell cycle protein)
- Ndrg1 (N-myc downstream regulated gene 1)
- Runx3 (runt related transcription factor 3)
- Bcl2 (B cell leukemia/lymphoma 2)
- Il2ra (interleukin 2 receptor, alpha chain)
- Acot2 (acyl-CoA thioesterase 2)
- Trim65 (tripartite motif-containing 65)
- Trp53i11 (transformation related protein 53 inducible protein 11)
- Ubtf (upstream binding transcription factor, RNA polymerase I)
- Tns4 (tensin 4)
- Neurod2 (neurogenic differentiation 2)
- Agtrap (angiotensin II, type I receptor-associated protein)
- Il16 (interleukin 16)
- Arg1 (arginase, liver)
- Cxcl12 (C-X-C motif chemokine ligand 12)
- Ctla4 (cytotoxic T-lymphocyte-associated protein 4)
- Fndc3a (fibronectin type III domain containing 3A)
- Foxk1 (forkhead box K1)
- Ncam1 (neural cell adhesion molecule 1)
- Acvr1b (activin A receptor, type 1B)
- Hif1a (hypoxia inducible factor 1, alpha subunit)
- Dmd (dystrophin, muscular dystrophy)
- Tcf7l2 (transcription factor 7 like 2, T cell specific, HMG box)
- Ucp2 (uncoupling protein 2 (mitochondrial, proton carrier))
- Foxp3 (forkhead box P3)
- Zxdc (ZXD family zinc finger C)
- Shh (sonic hedgehog signaling molecule)
- Slco2a1 (solute carrier organic anion transporter family, member 2a1)
- Mbnl3 (muscleblind like splicing factor 3)
- Lcp2 (lymphocyte cytosolic protein 2)
- Inpp5d (inositol polyphosphate-5-phosphatase D)

Gene list: mmu-miR-210-3p
